# oxidoreductase activity, acting on diphenols and related substances as donors, cytochrome as acceptor (GO:0016681)

Organism: Drosophila melanogaster
Source: FlyEnrichr library GO Molecular Function 2018
Set type: genes annotated to a Gene Ontology molecular function

Genes (10):
- ox (oxen)
- UQCR-11L (Ubiquinol-cytochrome c reductase 11 kDa subunit-like)
- UQCR-14L (Ubiquinol-cytochrome c reductase 14 kDa subunit-like)
- UQCR-6
- UQCR-Q (Ubiquinol-cytochrome c reductase ubiquinone-binding protein)
- UQCR-C2 (Ubiquinol-cytochrome c reductase core protein 2)
- UQCR-C1 (Ubiquinol-cytochrome c reductase core protein 1)
- UQCR-14 (Ubiquinol-cytochrome c reductase 14 kDa subunit)
- RFeSP (Rieske iron-sulfur protein)
- UQCR-11 (Ubiquinol-cytochrome c reductase 11 kDa subunit)
